# OPSS

Organism: Homo sapiens
Source: Probes & Drugs

Targets (4):
- APOBEC3G (apolipoprotein B mRNA editing enzyme catalytic subunit 3G): biochemical pActivity 5.41
- CTSB (cathepsin B): inhibitor; covalent
- EHMT1 (euchromatic histone lysine methyltransferase 1): biochemical pActivity 5.57
- EHMT2 (euchromatic histone lysine methyltransferase 2): biochemical pActivity 6.19
